microRNA set: Mafk
Species: Mus musculus
Database: miEAA, TransmiR Transcription factors precursor

microRNAs (84):
- mmu-let-7a-2
- mmu-mir-100
- mmu-mir-106b
- mmu-mir-1191b
- mmu-mir-12196
- mmu-mir-12197
- mmu-mir-12199
- mmu-mir-12201
- mmu-mir-125b-1
- mmu-mir-135b
- mmu-mir-142b
- mmu-mir-144
- mmu-mir-148a
- mmu-mir-151
- mmu-mir-181a-2
- mmu-mir-181b-2
- mmu-mir-1843a
- mmu-mir-1894
- mmu-mir-1927
- mmu-mir-1948
- mmu-mir-1968
- mmu-mir-1981
- mmu-mir-1983
- mmu-mir-214
- mmu-mir-219c
- mmu-mir-22
- mmu-mir-25
- mmu-mir-26b
- mmu-mir-29b-2
- mmu-mir-29c
- mmu-mir-3059
- mmu-mir-3073a
- mmu-mir-3084-1
- mmu-mir-3109
- mmu-mir-330
- mmu-mir-335
- mmu-mir-339
- mmu-mir-451a
- mmu-mir-5098
- mmu-mir-5103
- mmu-mir-511
- mmu-mir-5126
- mmu-mir-5129
- mmu-mir-5130
- mmu-mir-5135
- mmu-mir-5620
- mmu-mir-5710
- mmu-mir-6236
- mmu-mir-6360
- mmu-mir-6368
- mmu-mir-6383
- mmu-mir-6391
- mmu-mir-6402
- mmu-mir-6409
- mmu-mir-6546
- mmu-mir-6896
- mmu-mir-6905
- mmu-mir-6913
- mmu-mir-6927
- mmu-mir-6928
- mmu-mir-6934
- mmu-mir-6938
- mmu-mir-6945
- mmu-mir-6962
- mmu-mir-6996
- mmu-mir-6997
- mmu-mir-6998
- mmu-mir-7005
- mmu-mir-7031
- mmu-mir-704
- mmu-mir-7040
- mmu-mir-7057
- mmu-mir-7060
- mmu-mir-7066
- mmu-mir-7115
- mmu-mir-760
- mmu-mir-761
- mmu-mir-7650
- mmu-mir-7683
- mmu-mir-7687
- mmu-mir-8095
- mmu-mir-8105
- mmu-mir-8116
- mmu-mir-93
